# Estradiol measurement

Organism: Homo sapiens
Source: DisGeNET, all sources
Class: Laboratory Procedure

Score 0.1 to 0.3 (21):
- CD68 (CD68 molecule)
- CYP19A1 (cytochrome P450 family 19 subfamily A member 1)
- DSCAM (DS cell adhesion molecule)
- GCKR (glucokinase regulator)
- JAK1 (Janus kinase 1)
- PPP1R12B (protein phosphatase 1 regulatory subunit 12B)
- SHBG (sex hormone binding globulin)
- TP53 (tumor protein p53)
- PLXNC1 (plexin C1)
- SLCO1B1 (solute carrier organic anion transporter family member 1B1)
- SHANK2 (SH3 and multiple ankyrin repeat domains 2)
- PLCB1 (phospholipase C beta 1)
- EHD3 (EH domain containing 3)
- CEP83 (centrosomal protein 83)
- BAIAP2L1 (BAR/IMD domain containing adaptor protein 2 like 1)
- ANO2 (anoctamin 2)
- SPPL2A (signal peptide peptidase like 2A)
- C2CD4C (C2 calcium dependent domain containing 4C)
- JMJD1C (jumonji domain containing 1C)
- NR2F2-AS1 (NR2F2 antisense RNA 1)
- RFX8 (regulatory factor X8)

UMLS: C0337434
